# XMD14-99

Organism: Homo sapiens
Source: KEA3, KinomeScan library
Content: kinases bound by a drug in KINOMEscan assays

Kinases bound (51):
- CDK7 (cyclin dependent kinase 7)
- TAOK3 (TAO kinase 3)
- HIPK4 (homeodomain interacting protein kinase 4)
- DCLK2 (doublecortin like kinase 2)
- MAK (male germ cell associated kinase)
- RPS6KA2 (ribosomal protein S6 kinase A2)
- CDK17 (cyclin dependent kinase 17)
- KPCD1
- PI42C
- CASK (calcium/calmodulin dependent serine protein kinase)
- EPHB3 (EPH receptor B3)
- CDK4 (cyclin dependent kinase 4)
- ALK (ALK receptor tyrosine kinase)
- CDK15 (cyclin dependent kinase 15)
- DCLK1 (doublecortin like kinase 1)
- CAMK2A (calcium/calmodulin dependent protein kinase II alpha)
- MYLK (myosin light chain kinase)
- DYRK1B (dual specificity tyrosine phosphorylation regulated kinase 1B)
- CAMK1G (calcium/calmodulin dependent protein kinase IG)
- CAMK2G (calcium/calmodulin dependent protein kinase II gamma)
- CAMK1D (calcium/calmodulin dependent protein kinase ID)
- PHKG2 (phosphorylase kinase catalytic subunit gamma 2)
- FRK (fyn related Src family tyrosine kinase)
- KCC2D
- TTK (TTK protein kinase)
- TRPM6 (transient receptor potential cation channel subfamily M member 6)
- RPS6KA6 (ribosomal protein S6 kinase A6)
- CAMK2B (calcium/calmodulin dependent protein kinase II beta)
- CLK3 (CDC like kinase 3)
- DCLK3 (doublecortin like kinase 3)
- CLK1 (CDC like kinase 1)
- TAOK2 (TAO kinase 2)
- FLT3 (fms related receptor tyrosine kinase 3)
- MAST1 (microtubule associated serine/threonine kinase 1)
- ROS1 (ROS proto-oncogene 1, receptor tyrosine kinase)
- LTK (leukocyte receptor tyrosine kinase)
- CDK11A (cyclin dependent kinase 11A)
- CDK11B (cyclin dependent kinase 11B)
- SLK (STE20 like kinase)
- CLK4 (CDC like kinase 4)
- FES (FES proto-oncogene, tyrosine kinase)
- MAPK7 (mitogen-activated protein kinase 7)
- STK10 (serine/threonine kinase 10)
- PTK2B (protein tyrosine kinase 2 beta)
- CLK2 (CDC like kinase 2)
- CAMK1 (calcium/calmodulin dependent protein kinase I)
- CILK1 (ciliogenesis associated kinase 1)
- CAMKK2 (calcium/calmodulin dependent protein kinase kinase 2)
- ERBB3 (erb-b2 receptor tyrosine kinase 3)
- KKCC1
- DMPK (DM1 protein kinase)
